Organism: Canis lupus familiaris
Source: Gene Ontology annotations
Aspect: biological process
Evidence codes: IEA electronic annotation

Genes annotated directly (2):
- AGR2 (anterior gradient 2, protein disulphide isomerase family member): involved in, IEA
- LEP (leptin): involved in, IEA

Further genes annotated to more specific terms (50):
- SYT3 (synaptotagmin 3)
- ERBB4 (erb-b2 receptor tyrosine kinase 4)
- BMPR1A (bone morphogenetic protein receptor type 1A)
- NEDD4L (NEDD4 like E3 ubiquitin protein ligase)
- ZFPM2 (zinc finger protein, FOG family member 2)
- ACTN3 (actinin alpha 3)
- EZR (ezrin)
- SMO (smoothened, frizzled class receptor)
- SYT2 (synaptotagmin 2)
- CPNE9 (copine family member 9)
- EDN1 (endothelin 1)
- TWF2 (twinfilin actin binding protein 2)
- POU4F2 (POU class 4 homeobox 2)
- ZP3 (zona pellucida glycoprotein 3)
- ISLR2 (immunoglobulin superfamily containing leucine rich repeat 2)
- SMAD7 (SMAD family member 7)
- NOTCH1 (notch receptor 1)
- TBX2 (T-box transcription factor 2)
- PROX1 (prospero homeobox 1)
- ITSN2 (intersectin 2)
- RASAL1 (RAS protein activator like 1)
- UNC13A (unc-13 homolog A)
- PLAA (phospholipase A2 activating protein)
- SMURF1 (SMAD specific E3 ubiquitin protein ligase 1)
- GHRHR (growth hormone releasing hormone receptor)
- ACACB (acetyl-CoA carboxylase beta)
- TRPV2 (transient receptor potential cation channel subfamily V member 2)
- CDKL5 (cyclin dependent kinase like 5)
- DBNL (drebrin like)
- MAPK1 (mitogen-activated protein kinase 1)
- SH3PXD2B (SH3 and PX domains 2B)
- RIMS1 (regulating synaptic membrane exocytosis 1)
- PLS1 (plastin 1)
- DSCAM (DS cell adhesion molecule)
- SYT4 (synaptotagmin 4)
- GHR (growth hormone receptor)
- BDNF (brain derived neurotrophic factor)
- SEMA7A (semaphorin 7A)
- TBX20 (T-box transcription factor 20)
- CD36 (CD36 molecule)
- PRKN (parkin RBR E3 ubiquitin protein ligase)
- VIM (vimentin)
- VIL1 (villin 1)
- BMP10 (bone morphogenetic protein 10)
- ISLR (immunoglobulin superfamily containing leucine rich repeat)
- YAP1 (Yes1 associated transcriptional regulator)
- MAP3K13 (mitogen-activated protein kinase kinase kinase 13)
- BMPR2 (bone morphogenetic protein receptor type 2)
- ZFYVE27 (zinc finger FYVE-type containing 27)
- SOX15 (SRY-box transcription factor 15)

GO term: positive regulation of developmental growth
Any process that activates, maintains or increases the rate of developmental growth.
Identifier: GO:0048639
Synonyms: up regulation of developmental growth; up-regulation of developmental growth; upregulation of developmental growth
Parent terms: is a positive regulation of growth; is a regulation of developmental growth; is a positive regulation of developmental process
Regulates: positively regulates developmental growth
Child terms with annotated genes: positive regulation of multicellular organism growth (7); positive regulation of skeletal muscle tissue regeneration (3); positive regulation of axon extension (13); positive regulation of organ growth (12); positive regulation of skeletal muscle tissue growth (1); positive regulation of collateral sprouting (1); positive regulation of chondrocyte hypertrophy (1); positive regulation of dendrite extension (12); positive regulation of antral ovarian follicle growth (1)
